# PKMTs Methylate Histone Lysines R-HSA-3214841

Organism: Homo sapiens
Source: Enrichr library Reactome 2022
Set type: genes taking part in a curated pathway
Resource: https://reactome.org/download-data

Genes (47):
EZH2, SETD1A, NFKB2, ATF7IP, H3C13, RELA, SETD1B, SETD6, NSD2, MECOM, PRDM16, ASH1L, KMT5A, KMT2A, SETD3, SMYD2, NFKB1, ASH2L, RBBP7, KMT5C, EHMT2, RBBP4, KMT2C, SUV39H2, SETDB2,
NSD1, SUZ12, DOT1L, PRDM9, SETD2, SETDB1, NSD3, KMT2D, SUV39H1, EED, KMT2B, H4C15, H3C7, WDR5, DPY30, SMYD3, KMT5B, AEBP2, RBBP5, SETD7, EHMT1, KMT2E
